# 15302496-Table2

Organism: Homo sapiens
Source: Harmonizome dataset GeneSigDB Published Gene Signatures
Set type: PubMedID
Association: gene-PubMedID associations by PubMedID of publication reporting gene signature
Measurement: association by data aggregation

Genes (19):
- ACVR2B (activin A receptor type 2B)
- BST2 (bone marrow stromal cell antigen 2)
- COL12A1 (collagen type XII alpha 1 chain)
- CPA3 (carboxypeptidase A3)
- CRABP1 (cellular retinoic acid binding protein 1)
- DACH1 (dachshund family transcription factor 1)
- DAPL1 (death associated protein like 1)
- FN1 (fibronectin 1)
- HOXA11 (homeobox A11)
- IGSF9 (immunoglobulin superfamily member 9)
- ITGA10 (integrin subunit alpha 10)
- JCAD (junctional cadherin 5 associated)
- MXRA5 (matrix remodeling associated 5)
- MYO10 (myosin X)
- POSTN (periostin)
- PTPRF (protein tyrosine phosphatase receptor type F)
- SGK1 (serum/glucocorticoid regulated kinase 1)
- SPRY4 (sprouty RTK signaling antagonist 4)
- UCHL1 (ubiquitin C-terminal hydrolase L1)

Study: PMID:15302496
Link: http://genesigdb.org/genesigdb/signaturedetail.jsp?signatureId=15302496-Table2
